Organism: Bos taurus
Source: Gene Ontology annotations
Aspect: biological process
Evidence codes: IEA electronic annotation; ISS sequence or structural similarity

Genes annotated directly (3):
- LIMD1 (LIM domain containing 1): involved in, ISS; IEA
- TMEM53 (transmembrane protein 53): involved in, ISS
- RIOX1 (ribosomal oxygenase 1): involved in, ISS; IEA

Genes annotated directly: involved in, IEA (17):
- CHRD (chordin)
- DLK1 (delta like non-canonical Notch ligand 1)
- FGF23 (fibroblast growth factor 23)
- GREM1 (gremlin 1, DAN family BMP antagonist)
- GSK3B (glycogen synthase kinase 3 beta)
- HDAC7 (histone deacetylase 7)
- IPO7 (importin 7)
- LRP5 (LDL receptor related protein 5)
- NBR1 (NBR1 autophagy cargo receptor)
- NOCT (nocturnin)
- NOTCH1 (notch receptor 1)
- PTCH1 (patched 1)
- RANBP3L (RAN binding protein 3 like)
- RORB (RAR related orphan receptor B)
- SEMA4D (semaphorin 4D)
- TMEM64 (transmembrane protein 64)
- TWIST1 (twist family bHLH transcription factor 1)

GO term: negative regulation of osteoblast differentiation
Any process that stops, prevents, or reduces the frequency, rate or extent of osteoblast differentiation.
Identifier: GO:0045668
Synonyms: down regulation of osteoblast differentiation; down-regulation of osteoblast differentiation; downregulation of osteoblast differentiation
Parent terms: is a negative regulation of cell differentiation; is a regulation of osteoblast differentiation
Regulates: negatively regulates osteoblast differentiation
